NONMMUG007095
Mus musculus, miEAA, NPInter mature

microRNAs (4):
- mmu-miR-7003-5p
- mmu-miR-670-3p
- mmu-miR-491-5p
- mmu-miR-205-5p
